# GNF-PF-5510

Organism: Homo sapiens
Source: DGIdb

Targets (21):
- HSD17B10 (hydroxysteroid 17-beta dehydrogenase 10): DTC
- MPHOSPH8 (M-phase phosphoprotein 8): DTC
- RECQL (RecQ like helicase): DTC
- USP2 (ubiquitin specific peptidase 2): DTC
- POLI (DNA polymerase iota): DTC
- APEX1 (apurinic/apyrimidinic endodeoxyribonuclease 1): DTC
- POLK (DNA polymerase kappa): DTC
- POLB (DNA polymerase beta): DTC
- USP1 (ubiquitin specific peptidase 1): DTC
- EHMT2 (euchromatic histone lysine methyltransferase 2): DTC
- POLH (DNA polymerase eta): DTC
- BLM (BLM RecQ like helicase): DTC
- NFKB1 (nuclear factor kappa B subunit 1): DTC
- CBX1 (chromobox 1): DTC
- ARSA (arylsulfatase A): DTC
- RGS4 (regulator of G protein signaling 4): DTC
- MAPT (microtubule associated protein tau): DTC
- THRB (thyroid hormone receptor beta): DTC
- FEN1 (flap structure-specific endonuclease 1): DTC
- MAPK1 (mitogen-activated protein kinase 1): DTC
- CYP3A4 (cytochrome P450 family 3 subfamily A member 4): DTC
